# congenital myasthenic syndrome 2C

Organism: Mus musculus
Source: Alliance of Genome Resources disease annotations
Evidence codes: IEA electronic annotation

A congenital myasthenic syndrome characterized by autosomal recessive inheritance of postsynaptic neuromuscular junction defects, early-onset muscle weakness, and low amplitude of the miniature endplate potential and current that has material basis in compound heterozygous mutation in the CHRNB1 gene on chromosome 17p13.

Associated genes (1):
- Chrnb1 (cholinergic receptor nicotinic beta 1 subunit): implicated via orthology, IEA based on CHRNB1 (Hsa)

Identifier: DOID:0110680
Synonyms: CMS2C; congenital myasthenic syndrome 2C associated with acetylcholine receptor deficiency
Parent terms: is a autosomal recessive disease; is a congenital myasthenic syndrome; is a Congenital Myasthenic Syndrome, with Facial Dysmorphism, associated with Acetylcholine Receptor Deficiency
